swine influenza
Homo sapiens, DISEASES (Jensen lab), experiments channel; confidence from 1 to 5

An influenza that results in infection located in respiratory tract of pigs and humans, has material basis in Influenza C virus (Gammainfluenzavirus influenzae), or has material basis in Influenza A virus (Alphainfluenzavirus influenzae) including subtypes (H1N1, H1N2, H3N1, H3N2, and H2N3), which are transmitted by direct contact with infected pigs. The infection in humans has symptom fever, has symptom lethargy, has symptom lack of appetite, has symptom coughing, has symptom runny nose, has symptom sore throat, has symptom nausea, has symptom vomiting, and has symptom diarrhea.

Identifier: DOID:0050211
Parent terms: is a influenza

Genes annotated directly: confidence 1, TIGA (62):
ABCF1, ADAM12, ADD2, ADGRL2, AGFG1, ARAP2, ATAT1, ATP5MGL, C6orf136, CALML6, CCDC172, CD207, CFAP74, CLEC4F, CRY1, CYB5R3, DDX18, DHX16, DMD, DNAJB4, DTHD1, DYNC2I1, ENPP6, ESYT2, FIGLA,
GABRD, GIPC2, GNB1, GNL1, GTF2H4, GTF2I, GTF2IRD1, L3MBTL3, LINGO2, MEDAG, MRPS18B, MTERF2, MUC21, MUC22, MUCL3, PDCD6IP, PNLIPRP3, POLDIP3, PPP1R10, PRKCZ, PRR3, RIC8B, RRP7A, SAMD3, SCYGR2,
SCYGR3, SCYGR4, SERHL2, SFTA2, SLC19A4P, STOX2, TEX26, TMEM244, TMEM263, TMEM52, TMPRSS11F, VARS2

Genes annotated directly: confidence 2, TIGA (9):
ACTR2, B4GALT1, BAG1, CHMP5, DLG2, NFX1, PTPRR, SPINK4, SPRED2
